Organism: Saccharomyces cerevisiae S288C
Source: Saccharomyces Genome Database phenotype annotations

Genes whose perturbation gives this phenotype (1):
- TRK2 (Trk2p): null, classical genetics PMID:24267958

Phenotype: desiccation resistance: decreased (potassium chloride)
Parent terms: is a desiccation resistance: decreased
